Organism: Homo sapiens
Source: Enrichr library DisGeNET
Set type: genes associated with a disease
Resource: https://www.disgenet.org

Genes (25):
- ANK1 (ankyrin 1)
- ANKH (ANKH inorganic pyrophosphate transport regulator)
- CRP (C-reactive protein)
- CXCL8 (C-X-C motif chemokine ligand 8)
- CYBB (cytochrome b-245 beta chain)
- FSCN2 (fascin actin-bundling protein 2, retinal)
- GTF2H2 (general transcription factor IIH subunit 2)
- HSPD1 (heat shock protein family D (Hsp60) member 1)
- IFI44 (interferon induced protein 44)
- IFNG (interferon gamma)
- IL10 (interleukin 10)
- IL2 (interleukin 2)
- IL6 (interleukin 6)
- LMLN (leishmanolysin like peptidase)
- MSMB (microseminoprotein beta)
- MST1 (macrophage stimulating 1)
- NOS2 (nitric oxide synthase 2)
- PSMC6 (proteasome 26S subunit, ATPase 6)
- RGR (retinal G protein coupled receptor)
- TF (transferrin)
- TMPRSS13 (transmembrane serine protease 13)
- TNF (tumor necrosis factor)
- WDR77 (WD repeat domain 77)
- YLPM1 (YLP motif containing 1)
- ZC3HAV1 (zinc finger CCCH-type containing, antiviral 1)

Gene list: Human anaplasmosis due to Anaplasma phagocytophilum
